Organism: Homo sapiens
Source: BloodGen3 blood transcription modules
Method: co-expression across 16 blood transcriptome conditions

Genes (44):
- ABCD4 (ATP binding cassette subfamily D member 4)
- ACP4 (acid phosphatase 4)
- ARPC2 (actin related protein 2/3 complex subunit 2)
- BRI3BP (BRI3 binding protein)
- CAMK1G (calcium/calmodulin dependent protein kinase IG)
- CRISP2 (cysteine rich secretory protein 2)
- DEFB123 (defensin beta 123)
- FGFBP3 (fibroblast growth factor binding protein 3)
- FMO2 (flavin containing dimethylaniline monoxygenase 2)
- FZD1 (frizzled class receptor 1)
- GREB1 (growth regulating estrogen receptor binding 1)
- HOXA6 (homeobox A6)
- HOXC6 (homeobox C6)
- IDO2 (indoleamine 2,3-dioxygenase 2)
- IGFL3 (IGF like family member 3)
- IGSF11 (immunoglobulin superfamily member 11)
- KCND3 (potassium voltage-gated channel subfamily D member 3)
- LINC02907 (long independently transcribed non-coding RNA 2907)
- LOC441136
- LOC642691
- LOC644922
- LOC650683
- LOC653464
- HS.141883
- HS.246334
- HS.446301
- HS.529324
- HS.537603
- HS.570460
- HS.581580
- HS.583642
- MGC57359
- NSG2 (neuronal vesicle trafficking associated 2)
- PLK1 (polo like kinase 1)
- RBMX2 (RNA binding motif protein X-linked 2)
- RBPJL (recombination signal binding protein for immunoglobulin kappa J region like)
- RNF39 (ring finger protein 39)
- S100A1 (S100 calcium binding protein A1)
- TNFRSF9 (TNF receptor superfamily member 9)
- TTC7B (tetratricopeptide repeat domain 7B)
- UMODL1-AS1 (UMODL1 antisense RNA 1)
- VN1R2 (vomeronasal 1 receptor 2)
- VSX2 (visual system homeobox 2)
- ZSWIM4 (zinc finger SWIM-type containing 4)

Module: M15.17
Module aggregate: A22
